Neonatal cholestatic liver disease
Homo sapiens, Human Phenotype Ontology gene annotations

Identifier: HP:0006566
Parent terms: is a Cholestatic liver disease

Genes with this phenotype in their diseases (5):
- HSD3B7 (hydroxy-delta-5-steroid dehydrogenase, 3 beta- and steroid delta-isomerase 7): Congenital bile acid synthesis defect type 1 (ORPHA:79301, very frequent)
- NEK8 (NIMA related kinase 8): Renal-hepatic-pancreatic dysplasia (ORPHA:294415, frequent)
- NPHP3 (nephrocystin 3): Renal-hepatic-pancreatic dysplasia (ORPHA:294415, frequent)
- VIPAS39 (VPS33B interacting protein, apical-basolateral polarity regulator, spe-39 homolog): Arthrogryposis-renal dysfunction-cholestasis syndrome (ORPHA:2697, frequent)
- VPS33B (VPS33B late endosome and lysosome associated): Arthrogryposis-renal dysfunction-cholestasis syndrome (ORPHA:2697, frequent)
